Disease: Bardet-Biedl syndrome 2
Species: Rattus norvegicus
Database: Alliance of Genome Resources disease annotations
Description: A Bardet-Biedl syndrome that has material basis in homozygous or compound heterozygous mutations in the BBS2 gene on chromosome 16q13.
Identifier: DOID:0110124
Synonyms: BARDET-BIEDL SYNDROME TYPE 2; BBS2; BBS2-RELATED CILIOPATHY
Parent terms: is a Bardet-Biedl syndrome
Evidence codes: IEA electronic annotation

Associated genes (1):
- Bbs2 (Bardet-Biedl syndrome 2): implicated via orthology, IEA based on BBS2 (Hsa), Bbs2 (Mmu)
